Organism: Xenopus laevis
Source: Gene Ontology annotations
Aspect: molecular function
Evidence codes: IEA electronic annotation

Genes annotated directly (3):
- tmem266.L (transmembrane protein 266 L homeolog): enables, IEA
- tpcn1.L: enables, IEA
- tpcn2.L: enables, IEA

Further genes annotated to more specific terms (119):
cacna1b.S, cacna1c.S, cacna1i.L, cacna1s.S, cacnb1.L, cacnb1.S, cacnb2.L, cacnb2.S, cacnb3.L, cacnb3.S, cacnb4.L, cacnb4.S, cacng1.L, cacng1.S, cacng4.L, cacng4.S, clcn5.L, clcn6.L, cnga2.L, cnga3.L, grin1.L, grin1.S, grin2a.L, grin2a.S, grin2b.L,
grin2b.S, grin2c.L, hvcn1.L, hvcn1.S, kcna1.L, kcna1.S, kcna10.L, kcna10.S, kcna2.L, kcna2.S, kcna3.L, kcna3.S, kcna4.S, kcna5.L, kcna6.L, kcna6.S, kcna7.L, kcna7.S, kcnab1.L, kcnab1.S, kcnab2.L, kcnab2.S, kcnab3.L, kcnab3.S, kcnb1.S,
kcnb2.S, kcnc1.S, kcnc2.S, kcnc3.L, kcnd1.S, kcnd3.L, kcnd3.S, kcne1.L, kcne2.L, kcne3.S, kcne4.S, kcne5.L, kcnf1.L, kcnf1.S, kcng2.L, kcng2.S, kcng3.L, kcng3.S, kcng4.L, kcng4.S, kcnh3.L, kcnh4.L, kcnh5.L, kcnh5.S, kcnh6.S,
kcnj1.L, kcnj1.S, kcnj10.L, kcnj10.S, kcnj11.L, kcnj11.S, kcnj12.L, kcnj12.S, kcnj13.S, kcnj14.L, kcnj14.S, kcnj15.L, kcnj15.S, kcnj16.L, kcnj16.S, kcnj2.L, kcnj2.S, kcnj21.L, kcnj21.S, kcnj22.L, kcnj3.S, kcnj5.L, kcnj5.S, kcnj8.L, kcnj8.S,
kcnj9.L, kcnk15.S, kcnq1.L, kcnq1.S, kcnq2.L, kcnq4.S, kcns1.L, kcns3.S, kcnv1.L, kcnv2.L, ncs1.L, snap25.L, snap25.S, tmem37.L, tmem37.S, vdac1.L, vdac1.S, vdac2.S, vdac3.L

GO term: voltage-gated channel activity
Enables the transmembrane transfer of a solute by a channel whose open state is dependent on the voltage across the membrane in which it is embedded.
Identifier: GO:0022832
Parent terms: is a gated channel activity
Child terms with annotated genes: voltage-gated monoatomic ion channel activity (119)
